GO0070534 protein k63 linked ubiquitination
Rattus norvegicus, miEAA, miRWalk GO mature

microRNAs (1):
rno-miR-199a-5p
